Gene list: Coronary Aneurysm
Species: Homo sapiens
Database: Harmonizome dataset DisGeNET Gene-Disease Associations
Link: https://www.disgenet.org/browser/0/1/0/C0010051
Set type: disease
Association: gene-disease associations curated from genetic association studies
Measurement: genetic association by data aggregation from genome-wide association and other genetic association studies

Genes (73):
ABCG5, ABCG8, ACCS, ACE, ACSS2, AGT, ALB, APOB, CAD, CCL17, CCL2, CCR2, CCR5, CD40, CD40LG, CRP, EDN1, ENHO, FHAD1, GJA1, GRIN3A, HLA-B, HLA-DOA, HLA-E, IL10,
IL17A, IL2, IL4, IL6, ITPKC, ITPR3, KCNH1, KCNN2, LDLR, LDLRAP1, LTA, MBL2, MDGA1, MESP2, MICA, MICB, MMP12, MMP2, MMP3, MMP9, NCOA1, NEBL, NOS3, P2RY12, PCSK9,
PEAR1, PLA2G15, PLCB1, PLCB4, PRKD1, PTPN11, REN, S100A8, SERPINE1, SETBP1, SLC5A5, SMAD3, SOS1, SRC, SRGN, SULT1E1, TBXA2R, THBD, TIFAB, TLR6, TNF, VWF, ZNF618
